# 18215311

Organism: Mus musculus
Source: miEAA, miRBase Pubmed precursor

microRNAs (4):
mmu-mir-664 mmu-mir-767 mmu-mir-432 mmu-mir-599
